# enlarged adrenal glands

Organism: Mus musculus
Source: Mouse Genome Informatics, Mammalian Phenotype annotations of single-gene genotypes

increased size of the pair of endocrine glands located above the kidney that are responsible for steroid hormone secretion from the cortex and neurotransmitter (such as epinephrine and norepinephrine) secretion from the medulla

Genes whose perturbation gives this phenotype (30):
- 2510009E07Rik (RIKEN cDNA 2510009E07 gene): 2510009E07Rik<em1(IMPC)Ccpcz>/2510009E07Rik<em1(IMPC)Ccpcz>
- Abca1 (ATP-binding cassette, sub-family A member 1): Abca1<tm1Jdm>/Abca1<tm1Jdm> PMID:10655069
- b2b3121Clo: b2b3121Clo/b2b3121Clo
- Bmerb1 (bMERB domain containing 1): Bmerb1<em1(IMPC)Ccpcz>/Bmerb1<em1(IMPC)Ccpcz>
- Catsper3 (cation channel, sperm associated 3): Catsper3<em2(IMPC)Mbp>/Catsper3<em2(IMPC)Mbp>
- Cdkn1b (cyclin dependent kinase inhibitor 1B): Cdkn1b<tm1Kin>/Cdkn1b<tm1Kin> PMID:8646779
- Cdkn1c (cyclin dependent kinase inhibitor 1C): Cdkn1c<tm1Sje>/Cdkn1c<+> PMID:9144284; Cdkn1c<tm1.1(Cdkn1b*)Kei>/Cdkn1c<+> PMID:19276117; Cdkn1c<tm1Kat>/Cdkn1c<+> PMID:19276117
- Cdkn2c (cyclin dependent kinase inhibitor 2C): Cdkn2c<tm1Yxi>/Cdkn2c<tm1Yxi> PMID:9744866
- Cyp11a1 (cytochrome P450, family 11, subfamily a, polypeptide 1): Cyp11a1<tm2Bcc>/Cyp11a1<tm2Bcc> PMID:18174359
- Cyp11b1 (cytochrome P450, family 11, subfamily b, polypeptide 1): Cyp11b1<tm1Chjk>/Cyp11b1<tm1Chjk> PMID:19029289
- Cyp27a1 (cytochrome P450, family 27, subfamily a, polypeptide 1): Cyp27a1<tm1Elt>/Cyp27a1<tm1Elt> PMID:11001949
- Dip2c (disco interacting protein 2 homolog C): Dip2c<em1(IMPC)Tcp>/Dip2c<em1(IMPC)Tcp>
- Efna5 (ephrin A5): Efna5<tm1b(EUCOMM)Wtsi>/Efna5<tm1b(EUCOMM)Wtsi>
- Fcmr (Fc fragment of IgM receptor): Fcmr<tm1b(KOMP)Wtsi>/Fcmr<tm1b(KOMP)Wtsi>
- Glrb (glycine receptor, beta subunit): Glrb<spa>/Glrb<spa> PMID:4323808
- H6pd (hexose-6-phosphate dehydrogenase (glucose 1-dehydrogenase)): H6pd<tm1Pmst>/H6pd<tm1Pmst> PMID:16356929
- Hsd11b1 (hydroxysteroid 11-beta dehydrogenase 1): Hsd11b1<tm1Yko>/Hsd11b1<tm1Yko> PMID:9405715; Hsd11b1<tm1.1Ggla>/Hsd11b1<tm1.1Ggla> PMID:22555437; Hsd11b1<tm1.1Ggla>/Hsd11b1<tm1.1Ggla> PMID:21106871
- Hsd17b4 (hydroxysteroid (17-beta) dehydrogenase 4): Hsd17b4<em1(IMPC)Tcp>/Hsd17b4<em1(IMPC)Tcp>
- Iqcm (IQ motif containing M): Iqcm<em1(IMPC)Tcp>/Iqcm<em1(IMPC)Tcp>
- Lepr (leptin receptor): Lepr<db-9J>/Lepr<db-9J>
- Lhcgr (luteinizing hormone/choriogonadotropin receptor): Lhcgr<tm1Hht>/Lhcgr<tm1Hht> PMID:15514086
- Men1 (multiple endocrine neoplasia 1): Men1<tm1Zqw>/Men1<+> PMID:12819299
- Nr3c1 (nuclear receptor subfamily 3, group C, member 1): Nr3c1<tm1Gsc>/Nr3c1<tm1Gsc> PMID:7628695; Nr3c1<Gt(ESKN92)Hgs>/Nr3c1<+> PMID:18697839
- Stk26 (serine/threonine kinase 26): Stk26<tm1b(EUCOMM)Hmgu>/Stk26<tm1b(EUCOMM)Hmgu>
- Tgfb1 (transforming growth factor, beta 1): Tgfb1<tm1Mki>/Tgfb1<tm1Mki> PMID:23503843
- Tlr2 (toll-like receptor 2): Tlr2<tm1Kir>/Tlr2<tm1Kir> PMID:15546996
- Tmem248 (transmembrane protein 248): Tmem248<tm1.1(KOMP)Vlcg>/Tmem248<tm1.1(KOMP)Vlcg>
- Trabd2b (TraB domain containing 2B): Trabd2b<em2(IMPC)Ccpcz>/Trabd2b<em2(IMPC)Ccpcz>
- Whrn (whirlin): Whrn<wi>/Whrn<wi> PMID:5538400
- Wrn (Werner syndrome RecQ like helicase): Wrn<b2b3121.1Clo>/Wrn<b2b3121.1Clo>

Further genes annotated to more specific terms (4):
Aip, Apc, Brca2, Tmem35a

Identifier: MP:0000642
Synonyms: increased adrenal gland size
Parent terms: is a abnormal adrenal gland morphology
Child terms with annotated genes: adrenal gland hyperplasia (5)
